Organism: Homo sapiens
Source: Enrichr library Rummagene signatures
Set type: gene sets mined from supplementary tables of open-access papers
Resource: https://rummagene.com/

Labelled up (11):
ADAM17, CCN1, CD44, CD9, CDH5, ITGA3, MDK, NTRK2, PLCG1, SLC9A1, THBS1

Gene set: PMC9538974-JCB 202111137 TableS3.xlsx-AD16 EX527 Up Genes GO BP-Unnamed 17
Study: PMC9538974
